# Myopia 27

Organism: Rattus norvegicus
Source: Rat Genome Database disease ontology annotations
Evidence codes: ISO sequence orthology

Genes annotated directly (1):
- Cpsf1 (cleavage and polyadenylation specific factor 1): ISO from OMIM; ISO from ClinVar PMID:25741868

Identifier: DOID:9000382
Synonyms: CPSF1-RELATED CONDITION; MYP27
Parent terms: is a myopia
